PREPL
Homo sapiens, miEAA, miRTarBase mature

microRNAs (16):
- hsa-miR-125a-5p
- hsa-miR-16-2-3p
- hsa-miR-195-3p
- hsa-miR-21-5p
- hsa-miR-30a-5p
- hsa-miR-30b-5p
- hsa-miR-30c-5p
- hsa-miR-30d-5p
- hsa-miR-30e-5p
- hsa-miR-3155a
- hsa-miR-3155b
- hsa-miR-3166
- hsa-miR-484
- hsa-miR-5000-5p
- hsa-miR-6079
- hsa-miR-633
